# Adipocyte, Pulmonary aorta

Organism: Mus musculus
Source: CellMarker 2.0
Tissue: Pulmonary aorta
Condition: normal

Marker genes (1):
- Plin1 (perilipin 1): experiment (PMID 31087498)

Cell Ontology: CL:0000136
Papers: Perivascular adipose tissue-derived stromal cell contribute to vascular remodeling during aging. Aging cell 2019 (PMID 31087498)
